Disease: spermatogenic failure 92
Species: Mus musculus
Database: Alliance of Genome Resources disease annotations
Description: A spermatogenic failure characterized by asthenozoospermia that has material basis in homozygous mutation in the LRRC23 gene on chromosome 12p13.31.
Identifier: DOID:0070591
Synonyms: SPGF92
Parent terms: is a autosomal recessive disease; is a spermatogenic failure
Evidence codes: IEA electronic annotation

Associated genes (1):
- Lrrc23 (leucine rich repeat containing 23): implicated via orthology, IEA based on LRRC23 (Hsa)
